transcription factor TFIIH holo complex
Mus musculus, Gene Ontology annotations

A complex that is capable of kinase activity directed towards the C-terminal Domain (CTD) of the largest subunit of RNA polymerase II and is essential for initiation at RNA polymerase II promoters in vitro. It is composed of the core TFIIH complex and the TFIIK complex.

Identifier: GO:0005675
Synonyms: cyclin-dependent protein kinase activating kinase holoenzyme complex; holo TFIIH complex
Parent terms: is a nuclear cyclin-dependent protein kinase holoenzyme complex; is a carboxy-terminal domain protein kinase complex; is a RNA polymerase II transcription regulator complex; part of RNA polymerase II, holoenzyme
Child terms with annotated genes: core TFIIH complex portion of holo TFIIH complex (3); transcription factor TFIIK complex (3)
Aspect: cellular component
Evidence codes: IBA biological aspect of ancestor; IEA electronic annotation; ISO sequence orthology; ISS sequence or structural similarity

Genes annotated directly (12):
- Gtf2h3 (general transcription factor IIH, polypeptide 3): part of, ISS; IBA; IEA; ISO
- Ccnh (cyclin H): part of, ISS; IEA; ISO
- Ercc3 (excision repair cross-complementing rodent repair deficiency, complementation group 3): part of, ISS; IBA; IEA; ISO
- Gtf2h2 (general transcription factor II H, polypeptide 2): part of, ISS; ISO
- Mnat1 (menage a trois 1): part of, IEA; ISS; IBA; ISO
- Gtf2h5 (general transcription factor IIH, polypeptide 5): part of, IBA; IEA; ISO
- Gtf2h1 (general transcription factor II H, polypeptide 1): part of, ISS; IBA; ISO
- Cdk7 (cyclin dependent kinase 7): part of, IEA; ISS; ISO
- Gtf2h4 (general transcription factor II H, polypeptide 4): part of, ISS; IBA; IEA; ISO
- Psmc5 (protease (prosome, macropain) 26S subunit, ATPase 5): part of, ISO PMID:9173976
- Gtf2f2 (general transcription factor IIF, polypeptide 2): part of, ISO
- Ercc2 (excision repair cross-complementing rodent repair deficiency, complementation group 2): part of, ISS; IEA; ISO
